Organism: Homo sapiens
Source: Enrichr library Rare Diseases GeneRIF Gene Lists
Set type: genes associated with a disease
Resource: https://www.ncbi.nlm.nih.gov/gene/about-generif

Genes (101):
MUTYH, HRAS, APC, DCC, MIR200C, SMAD4, SRC, SNAI1, COLCA1, MLH1, MMP1, MIR145, KRAS, MET, BRCA1, WNT5A, BRCA2, VDR, AREG, MTHFR, PTEN, BMPR1A, TWIST1, BCL2L1, BAX,
CDH1, GSTM1, PHLPP1, TGFB1, XRCC1, CDX2, BCL2, NDRG2, CYP2W1, PMS2, STAT3, BBC3, PIK3CA, EPHB2, EZR, CTNNB1, MLH3, IGF1, ARL11, MSH3, GSTP1, ABCG2, OGG1, POLE, NRAS,
MYC, REG4, PTP4A3, POLD1, PTGS2, MMP2, ERBB2, ZEB1, SP1, AXIN2, TP53, EGFR, ERBB3, CASR, BIRC5, SNAI2, CEACAM5, AURKA, CDKN1A, MSH6, HIF1A, CHEK2, FOXQ1, FOXM1, TCF7L2,
NTN1, PPARG, MCL1, BRAF, SMAD7, TNF, CSK, MSH2, AKT1, VEGFA, MMP7, MIR34A, CXCL8, RAC1, SLCO1B3, NFKB1, MMP9, MYH1, CCND1, EPCAM, TP73, KLK6, NOD2, MIR200B, UNC5C,
TGFBR1

Gene set: Familial colorectal cancer
